Disease: posterior uveitis
Species: Xenopus laevis
Database: Alliance of Genome Resources disease annotations
Description: Inflammation of the choroid as well as the retina and vitreous body. Some form of visual disturbance is usually present. The most important characteristics of posterior uveitis are vitreous opacities, choroiditis, and chorioretinitis.
Identifier: DOID:12574
Parent terms: is a panuveitis
Child terms with annotated genes: choroiditis (12)
Evidence codes: IEA electronic annotation

Associated genes (4):
- ccr2.L (chemokine (C-C motif) receptor 2 L homeolog): implicated via orthology, IEA based on CCR2 (Hsa)
- ccr2.S (chemokine (C-C motif) receptor 2 S homeolog): implicated via orthology, IEA based on CCR2 (Hsa)
- cfh.L (complement factor H L homeolog): implicated via orthology, IEA based on CFH (Hsa)
- cfh.S (complement factor H S homeolog): implicated via orthology, IEA based on CFH (Hsa)

Further genes annotated to more specific terms (10):
- cxcl8a.S (C-X-C motif chemokine ligand 8a gene 1 S homeolog)
- col2a1.S (collagen, type II, alpha 1 S homeolog)
- il10.S (interleukin 10 S homeolog)
- il10.L (interleukin 10 L homeolog)
- il6.L (interleukin 6 L homeolog)
- il6.S (interleukin 6 S homeolog)
- col2a1.L (collagen, type II, alpha 1 L homeolog)
- cfb.S (complement factor B S homeolog)
- cfb.L (complement factor B L homeolog)
- cxcl8a.L (C-X-C motif chemokine ligand 8a gene 1 L homeolog)
